TG(20:4(5Z,8Z,11Z,14Z)/15:0/20:4(8Z,11Z,14Z,17Z))
Homo sapiens, Harmonizome dataset HMDB Metabolites of Enzymes

Link: http://www.hmdb.ca/metabolites/HMDB54029
Set type: metabolite
Association: protein-metabolite associations by manual literature curation
Measurement: association by literature curation

Genes (34):
- APOA1 (apolipoprotein A1)
- APOA4 (apolipoprotein A4)
- APOA5 (apolipoprotein A5)
- APOB (apolipoprotein B)
- APOC3 (apolipoprotein C3)
- APOE (apolipoprotein E)
- CD36 (CD36 molecule (CD36 blood group))
- CEL (carboxyl ester lipase)
- CES1 (carboxylesterase 1)
- CETP (cholesteryl ester transfer protein)
- CPT1A (carnitine palmitoyltransferase 1A)
- CPT1B (carnitine palmitoyltransferase 1B)
- CPT2 (carnitine palmitoyltransferase 2)
- DGAT1 (diacylglycerol O-acyltransferase 1)
- DGAT2 (diacylglycerol O-acyltransferase 2)
- LIPA (lipase A, lysosomal acid type)
- LIPC (lipase C, hepatic type)
- LIPE (lipase E, hormone sensitive type)
- LIPF (lipase F, gastric type)
- LIPG (lipase G, endothelial type)
- LPL (lipoprotein lipase)
- MGLL (monoglyceride lipase)
- MOGAT1 (monoacylglycerol O-acyltransferase 1)
- MOGAT2 (monoacylglycerol O-acyltransferase 2)
- MOGAT3 (monoacylglycerol O-acyltransferase 3)
- MTTP (microsomal triglyceride transfer protein)
- P4HB (prolyl 4-hydroxylase subunit beta)
- PLB1 (phospholipase B1)
- PNLIP (pancreatic lipase)
- PNLIPRP1 (pancreatic lipase related protein 1)
- PNLIPRP2 (pancreatic lipase related protein 2 (gene/pseudogene))
- PNPLA3 (patatin like domain 3, 1-acylglycerol-3-phosphate O-acyltransferase)
- PNPLA4 (patatin like domain 4, phospholipase and triacylglycerol lipase)
- SLC27A1 (solute carrier family 27 member 1)
